ST13P4 (Homo sapiens): relations recorded in curated interaction databases

ST13P4 interacts with ACTC1 (BioGRID) [PMID 30890647]; BRD4 (BioGRID) [PMID 32416067]; CCND2 (BioGRID) [PMID 27371349]; CCNF (BioGRID) [PMID 33729478]; COX14 (IntAct/BioGRID) [PMID 29568061]; FGFR4 (IntAct/BioGRID) [PMID 35384245]; HSPA8 (IntAct/BioGRID) [PMID 29568061]; KLF8 (IntAct/BioGRID) [PMID 35140242]; MAP3K3 (IntAct) [PMID 14743216]; NFYC (IntAct/BioGRID) [PMID 35140242]; PDGFRB (IntAct/BioGRID) [PMID 35384245]; PINK1 (BioGRID) [PMID 31300519]; PTPRE (IntAct/BioGRID) [PMID 28330616]; RICTOR (BioGRID) [PMID 35973513]; TRIM67 (BioGRID) [PMID 36215168].